Carcinoma, Pancreatic Ductal
Homo sapiens, Enrichr library DisGeNET

Set type: genes associated with a disease
Resource: https://www.disgenet.org

Genes (46):
MSLN, TFPI2, AGTR1, HSPA1A, HES1, KRAS, JAG1, VEGFA, TGM2, PPARG, NFE2L2, BRCA2, JAG2, HIF1A, MUC4, NOTCH1, NOTCH4, MUC2, MUC5AC, FGF2, HSPA1B, APEX1, DTX1, KLF4, TEAD1,
BCL2, MIR150, SMAD4, CTNND1, MUC1, VAV1, HDGF, NOTCH3, TP53, HEY2, LCN2, STK11, HEY1, ACTN4, ARG2, DTX4, BCL2L1, CDKN2A, THBS1, VTCN1, NDRG1
